# Signaling by NOTCH

Organism: Homo sapiens
Source: Enrichr library BioPlanet 2019
Set type: genes taking part in a curated pathway
Resource: https://tripod.nih.gov/bioplanet/

Genes (119):
RPS27A ST3GAL6 RBPJ MIR181C MIR302A HEY2 NEURL1B NOTCH1 NUMB HES1 TP53 TMED2 MAML1 TNRC6A MIR449B MAML2 MIR200B MIB2 TBL1X MFNG TLE2 EP300 TLE1 SNW1 JAG1
ITCH ATP2A2 RFNG HDAC1 CCNC PSENEN NCOR2 FURIN TBL1XR1 DLK1 ARRB1 MIR34A DLL4 TNRC6C DNER TLE4 SEL1L ST3GAL3 PSEN2 ST3GAL4 MIR34C HDAC6 RAB6A HDAC2 HDAC8
ATP2A3 HEY1 MIR206 AGO1 HES5 AGO3 UBA52 MIR449A CREBBP NOTCH4 HDAC5 MAMLD1 CUL1 UBB MIR449C DTX2 NEURL1 NCOR1 E2F1 FBXW7 NOTCH3 MIR34B TLE3 MAML3 CNTN1
HDAC11 MOV10 HIF1A JAG2 KAT2A KAT2B AGO4 APH1A E2F3 POGLUT1 MIR200C HDAC10 ATP2A1 CCND1 HEYL RBX1 TNRC6B UBC B4GALT1 DTX1 NOTCH2 AGO2 SKP1 HDAC3 CDK8
PSEN1 MIB1 JUN APH1B HDAC4 NCSTN POFUT1 DLL1 TFDP1 ARRB2 ADAM17 MYC HDAC7 HDAC9 ADAM10 LFNG MIR150 TFDP2 DTX4
